Phenotype: nutrient uptake: normal (tryptophan)
Species: Saccharomyces cerevisiae S288C
Database: Saccharomyces Genome Database phenotype annotations
Parent terms: is a nutrient uptake: normal

Genes whose perturbation gives this phenotype (1):
- HES1 (oxysterol-binding protein related protein HES1): null, classical genetics PMID:8017104
